Curated Gene Ontology annotations of one organism
Evidence codes: ISS sequence or structural similarity

NADH binding (molecular function, GO:0070404)
- CRYZ (Zeta-crystallin): NOT enables, ISS

NADPH binding (molecular function, GO:0070402)
- CRYZ: enables, ISS

hormone activity (molecular function, GO:0005179)
- BGLAP (Osteocalcin): enables, ISS

mRNA 3'-UTR binding (molecular function, GO:0003730)
- CRYZ: enables, ISS

quinone reductase (NADPH) activity (molecular function, GO:0003960)
- CRYZ: enables, ISS

structural constituent of bone (molecular function, GO:0008147)
- BGLAP: enables, ISS

cytoplasm (cellular component, GO:0005737)
- BGLAP: located in, ISS

cytosol (cellular component, GO:0005829)
- CRYZ: located in, ISS

extracellular region (cellular component, GO:0005576)
- BGLAP: located in, ISS

mitochondrial inner membrane (cellular component, GO:0005743)
- MT-CYB (Cytochrome b): located in, ISS

brain development (biological process, GO:0007420)
- BGLAP: involved in, ISS

cellular response to insulin stimulus (biological process, GO:0032869)
- BGLAP: involved in, ISS

cognition (biological process, GO:0050890)
- BGLAP: involved in, ISS

glucose homeostasis (biological process, GO:0042593)
- BGLAP: involved in, ISS

learning or memory (biological process, GO:0007611)
- BGLAP: involved in, ISS

negative regulation of bone development (biological process, GO:1903011)
- BGLAP: involved in, ISS

positive regulation of neurotransmitter secretion (biological process, GO:0001956)
- BGLAP: involved in, ISS

regulation of testosterone biosynthetic process (biological process, GO:2000224)
- BGLAP: involved in, ISS

type B pancreatic cell proliferation (biological process, GO:0044342)
- BGLAP: involved in, ISS

xenobiotic catabolic process (biological process, GO:0042178)
- CRYZ: involved in, ISS

Organism: Lama guanicoe
